Organism: Homo sapiens
Source: PTMsigDB
Category: disease-associated sites curated by PhosphoSitePlus

Proteins with sites that go up (19):
- AKT1 (AKT serine/threonine kinase 1): S473 up; T308 up; PMID 12499277, 19996208
- ATM (ATM serine/threonine kinase): S1981 up; PMID 26275218
- BCAR3 (BCAR3 adaptor protein, NSP family member): T130 up; PMID 17001009
- BSG (basigin (Ok blood group)): Y140 up; Y183 up; PMID 32291412
- CTNNB1 (catenin beta 1): S33 up; PMID 17001009
- GSK3A (glycogen synthase kinase 3 alpha): S21 up; PMID 19996208
- GSK3B (glycogen synthase kinase 3 beta): S9 up; PMID 19996208
- IRS2 (insulin receptor substrate 2): S1100 up; PMID 17001009
- JUN (Jun proto-oncogene, AP-1 transcription factor subunit): S73 up; PMID 17001009
- JUND (JunD proto-oncogene, AP-1 transcription factor subunit): S100 up; PMID 17001009
- KARS1 (lysyl-tRNA synthetase 1): S207 up; PMID 28394346
- NFATC4 (nuclear factor of activated T cells 4): S259 up; PMID 27893713
- RB1 (RB transcriptional corepressor 1): S795 up; S807 up; S811 up; PMID 15502804
- RIPOR1 (RHO family interacting cell polarization regulator 1): S453 up; PMID 17001009
- RPS17 (ribosomal protein S17): S115 up; PMID 17001009
- SYNM (synemin): S429 up; PMID 17001009
- TAF13 (TATA-box binding protein associated factor 13): S33 up; PMID 17001009
- TNS3 (tensin 3): S1441 up; PMID 17001009
- USP10 (ubiquitin specific peptidase 10): S547 up; PMID 17001009

Proteins with sites that go down (1):
- STAT1 (signal transducer and activator of transcription 1): Y701 down; PMID 17785551

Proteins with sites that go both ways (1):
- P68431: K27-m3 down; K79-m3 up; K27-ac up; T80 up

Signature: melanoma skin cancer
